Organism: Caenorhabditis elegans
Source: WormEnrichr library GO Biological Process GeneRIF
Set type: genes linked to the term through PubMed papers that mention both

Genes (31):
- cgt-1 (Ceramide glucosyltransferase 1)
- aak-2 (5'-AMP-activated protein kinase catalytic subunit alpha-2)
- tyra-3 (G-protein coupled receptors family 1 profile domain-containing protein)
- nlp-22 (Neuropeptide-Like Protein)
- aho-3 (Alpha/beta hydrolase domain-containing protein aho-3)
- daf-16 (Forkhead box protein O)
- egl-4 (cGMP-dependent protein kinase;cGMP-dependent protein kinase egl-4)
- ser-1 (G-protein coupled receptors family 1 profile domain-containing protein)
- cgt-3 (Ceramide glucosyltransferase 3)
- lid-1 (AB hydrolase-1 domain-containing protein;Abhydrolase domain-containing protein lid-1)
- npr-17 (putative G-protein coupled receptor C06G4.5)
- hsf-1 (Heat shock transcription factor hsf-1)
- peb-1 (FLYWCH-type zinc finger-containing protein peb-1)
- cgt-2 (Ceramide glucosyltransferase 2)
- daf-2 (Insulin-like receptor subunit beta;Protein kinase domain-containing protein;receptor protein-tyrosine kinase)
- vhl-1 (von Hippel-Lindau tumor suppressor homolog)
- atgl-1 (PNPLA domain-containing protein;Patatin-like phospholipase domain-containing protein atgl-1)
- npr-22 (Neuropeptide receptor 22)
- slo-1 (BK channel;Calcium-activated potassium channel slo-1)
- mdt-15 (Mediator of RNA polymerase II transcription subunit 15)
- lury-1 (LURY-1-2)
- drsh-1 (Ribonuclease 3)
- elc-2 (Elongin-C)
- nhr-49 (NR LBD domain-containing protein;Nuclear hormone receptor family member nhr-49)
- srh-234 (Serpentine Receptor, class H)
- ser-2 (G-protein coupled receptors family 1 profile domain-containing protein;Tyramine receptor Ser-2)
- apn-1 (Apurinic-apyrimidinic endonuclease)
- vav-1 (Protein vav;Protein vav-1)
- rheb-1 (GTP-binding protein Rheb homolog 1)
- npr-1 (Neuropeptide receptor npr-1)
- cah-4 (Alpha-carbonic anhydrase domain-containing protein)

Gene list: regulation of feeding behavior (GO:0060259)
